Organism: Danio rerio
Source: Gene Ontology annotations
Aspect: biological process
Further genes annotated only to more specific terms: 457
Evidence codes: IBA biological aspect of ancestor; IEA electronic annotation; IEP expression pattern; IGI genetic interaction; IMP mutant phenotype; ISS sequence or structural similarity

Genes annotated directly (42):
- chuk (component of inhibitor of nuclear factor kappa B kinase complex): acts upstream of or within, IMP PMID:16051172
- npc1 (Niemann-Pick disease, type C1): acts upstream of or within, IMP PMID:33722902
- marcksl1b (MARCKS-like 1b): acts upstream of or within, IMP PMID:27554589 | involved in, IBA
- tmem260 (transmembrane protein 260): acts upstream of or within, IMP PMID:28318500
- smo (smoothened, frizzled class receptor): acts upstream of or within, IMP PMID:20806318 | involved in, IBA
- sox3 (SRY-box transcription factor 3): acts upstream of or within, IMP PMID:18572157
- glrx2 (glutaredoxin 2): acts upstream of or within, IMP PMID:22139372
- ap1g2 (adaptor related protein complex 1 subunit gamma 2): acts upstream of or within, IGI with ap1g1 PMID:28372831; IMP PMID:28372831
- ppm1g (protein phosphatase, Mg2+/Mn2+ dependent, 1G): acts upstream of or within, IMP PMID:23723158
- qtman (queuosine-tRNA mannosyltransferase): acts upstream of or within, IMP PMID:28365779
- ints11 (integrator complex subunit 11): acts upstream of or within, IMP PMID:41837557
- ecrg4a (ECRG4 augurin precursor a): acts upstream of or within, IMP PMID:21349154 | involved in, IBA
- wnt8a (wingless-type MMTV integration site family, member 8a): acts upstream of or within, IMP PMID:11566861
- wnt11f2 (wnt 11, family member 2): acts upstream of or within, IMP PMID:9142986
- draxina (dorsal inhibitory axon guidance protein a): acts upstream of or within, IMP PMID:22265871
- npc2.1 (NPC intracellular cholesterol transporter 2, tandem duplicate 1): acts upstream of or within, IMP PMID:33722902
- glra1 (glycine receptor, alpha 1): acts upstream of or within, IMP PMID:16763051
- shha (sonic hedgehog signaling molecule a): acts upstream of or within, IMP PMID:13129844 | involved in, IEA
- tpp1 (tripeptidyl peptidase I): acts upstream of or within, IMP PMID:23587805 | involved in, IBA
- ttpa (tocopherol (alpha) transfer protein): acts upstream of or within, IMP PMID:23077608
- marcksl1a (MARCKS-like 1a): acts upstream of or within, IMP PMID:27554589 | involved in, IBA
- gba2 (glucosylceramidase beta 2): acts upstream of or within, IMP PMID:23332916 | involved in, IBA
- ecrg4b (ECRG4 augurin precursor b): involved in, IBA; ISS PMID:21349154
- tdgf1 (teratocarcinoma-derived growth factor 1): acts upstream of or within, IMP PMID:9007236
- irx1a (iroquois homeobox 1a): acts upstream of or within, IMP PMID:15497138
- cenpw (centromere protein W): acts upstream of or within, IMP PMID:21838932
- pogza (pogo transposable element derived with ZNF domain a): acts upstream of or within, IMP PMID:25533962
- ntrk3a (neurotrophic tyrosine kinase, receptor, type 3a): acts upstream of or within, IEP PMID:9520329
- slc7a6os (solute carrier family 7 member 6 opposite strand): acts upstream of or within, IMP PMID:25803583
- msi1b (musashi RNA binding protein 1b): acts upstream of or within, IMP PMID:22429745
- lzic (leucine zipper and CTNNBIP1 domain containing): acts upstream of or within, IMP PMID:15932753
- ptpro (protein tyrosine phosphatase receptor type O): acts upstream of or within, IMP PMID:23361036
- hdac8 (histone deacetylase 8): acts upstream of or within, IMP PMID:30239720
- smc1a (structural maintenance of chromosomes 1A): acts upstream of or within, IMP PMID:26206533
- mib1 (MIB E3 ubiquitin protein ligase 1): acts upstream of or within, IMP PMID:9007234
- fam50a (family with sequence similarity 50 member A): acts upstream of or within, IMP PMID:32703943
- glra4a (glycine receptor, alpha 4a): acts upstream of or within, IMP PMID:16763051
- chd3 (chromodomain helicase DNA binding protein 3): acts upstream of or within, IMP PMID:25533962
- pcsk9 (proprotein convertase subtilisin/kexin type 9): acts upstream of or within, IMP PMID:16893422
- slc16a2 (solute carrier family 16 member 2): acts upstream of or within, IMP PMID:23161551
- rnf2 (ring finger protein 2): acts upstream of or within, IMP PMID:36117635
- nipblb (NIPBL cohesin loading factor b): acts upstream of or within, IMP PMID:24136230

Genes annotated directly: involved in, IEA (20):
- ihhb (Indian hedgehog signaling molecule b)
- notch1b (notch receptor 1b)
- dclk2a (doublecortin like kinase 2a)
- robo3 (roundabout, axon guidance receptor, homolog 3 (Drosophila))
- shhb (sonic hedgehog signaling molecule b)
- dclk2b (doublecortin like kinase 2b)
- robo1 (roundabout, axon guidance receptor, homolog 1 (Drosophila))
- dclk1a (doublecortin like kinase 1a)
- dlb (deltaB)
- eys (EGF-like photoreceptor maintenance factor)
- reln (reelin)
- sema6ba (sema domain, transmembrane domain (TM), and cytoplasmic domain, (semaphorin) 6Ba)
- zgc:77784 (zgc:77784)
- sema6bb (sema domain, transmembrane domain (TM), and cytoplasmic domain, (semaphorin) 6Bb)
- dlc (deltaC)
- robo2 (roundabout, axon guidance receptor, homolog 2 (Drosophila))
- eif2b4 (eukaryotic translation initiation factor 2B subunit delta)
- notch2 (notch receptor 2)
- prox1a (prospero homeobox 1a)
- notch1a (notch receptor 1a)

Genes annotated directly: involved in, IBA (21):
acana, agrn, aplp1, aplp2, chd7, cyp26a1, cyp26b1, dscamb, dscaml1, emx1, gsna, hapln1a, hapln1b, hapln4, htt, ncanb, scin, scinlb, vax1, vax2, zeb1a

GO term: central nervous system development
The process whose specific outcome is the progression of the central nervous system over time, from its formation to the mature structure. The central nervous system is the core nervous system that serves an integrating and coordinating function. In vertebrates it consists of the brain and spinal cord. In those invertebrates with a central nervous system it typically consists of a brain, cerebral ganglia and a nerve cord.
Identifier: GO:0007417
Synonyms: CNS development
Parent terms: is a system development; is a animal gross anatomical part developmental process; part of nervous system development
Child terms with annotated genes: ventral midline development (11); brain development (387); microglia differentiation (7); spinal cord development (63); central nervous system morphogenesis (14); central nervous system maturation (1); preganglionic parasympathetic fiber development (6); central nervous system neuron differentiation (83); central nervous system segmentation (8); astrocyte differentiation (3); oligodendrocyte differentiation (32); establishment of blood-brain barrier (6)
